# positive regulation of cholesterol efflux

Organism: Sus scrofa
Source: Gene Ontology annotations
Aspect: biological process
Evidence codes: IBA biological aspect of ancestor; IEA electronic annotation; IMP mutant phenotype; ISS sequence or structural similarity

Any process that increases the frequency, rate or extent of cholesterol efflux. Cholesterol efflux is the directed movement of cholesterol, cholest-5-en-3-beta-ol, out of a cell or organelle.

Genes annotated directly (3):
- NR1H2 (nuclear receptor subfamily 1 group H member 2): involved in, IBA
- APOA1 (apolipoprotein A1): involved in, ISS
- PPARG (peroxisome proliferator activated receptor gamma): involved in, IMP (occurs in endothelial blood brain barrier; has input UniProtKB:P02647) PMID:16530456

Genes annotated directly: involved in, IEA (13):
ABCA3 EEPD1 TREM2 ABCG4 PON1 ABCA8 GPS2 NR1H3 ABCA1 CES1 APOE ABCA12 ADIPOQ

Identifier: GO:0010875
Parent terms: is a regulation of cholesterol efflux; is a positive regulation of cholesterol transport
Regulates: positively regulates cholesterol efflux
